# dorsal/ventral pattern formation

Organism: Bos taurus
Source: Gene Ontology annotations
Aspect: biological process
Evidence codes: IBA biological aspect of ancestor; ISS sequence or structural similarity

The regionalization process in which the areas along the dorsal/ventral axis are established that will lead to differences in cell differentiation. The dorsal/ventral axis is defined by a line that runs orthogonal to both the anterior/posterior and left/right axes. The dorsal end is defined by the upper or back side of an organism. The ventral end is defined by the lower or front side of an organism.

Genes annotated directly (2):
- HOXA11 (homeobox A11): involved in, ISS
- FBXL15 (F-box and leucine rich repeat protein 15): involved in, ISS

Genes annotated directly: involved in, IBA (9):
CHRD, ACVRL1, BMPR1A, TLL2, FGF8, ACVR1, TLL1, NOG, BMP1

Further genes annotated to more specific terms (9):
- A0AAF6ZDH4
- AIDA (axin interactor, dorsalization associated)
- ASCL1 (achaete-scute family bHLH transcription factor 1)
- CER1 (cerberus 1, DAN family BMP antagonist)
- GREM1 (gremlin 1, DAN family BMP antagonist)
- NBL1 (NBL1, DAN family BMP antagonist)
- SIX3 (SIX homeobox 3)
- SMAD2 (SMAD family member 2)
- SMO (smoothened, frizzled class receptor)

Identifier: GO:0009953
Synonyms: dorsal-ventral pattern formation; dorsoventral pattern formation
Parent terms: is a regionalization
Child terms with annotated genes: dorsal/ventral axis specification (2); spinal cord dorsal/ventral patterning (3); forebrain dorsal/ventral pattern formation (1); determination of dorsal/ventral asymmetry (4); determination of dorsal identity (3); determination of ventral identity (1)
